Organism: Danio rerio
Source: FishEnrichr
Each entry lists genes linked to the term through PubMed papers that mention both.

mRNA catabolic process (GO:0006402): cbfb, dnd1, dcp2, eftud2, pnrc2, runx3, cnot7
mRNA export from nucleus (GO:0006406): 192346, gata5, pak1, gle1, nxt2
mRNA methylation (GO:0080009): dnmt1, buc, gabrb2a, smarca4a, gadd45aa, uhrf1, prmt6
macrophage chemotaxis (GO:0048246): mir124-1, wasb, trim9, cxcr3.1, cxcl11.1
maintenance of DNA methylation (GO:0010216): cebpa, hells, uhrf1, dnmt1
maintenance of animal organ identity (GO:0048496): bmp4, pbx4, tal1, hlx1, numbl, cyp11a1.2, kdm6al, pbx2
male meiosis I (GO:0007141): ddx4, ptmaa, sycp1, ptmab, igf3
male meiotic nuclear division (GO:0007140): nanos3, ttk, nanos1, ptmaa, sycp1, ptmab, mlh1
mechanosensory lateral line system development (GO:0048881): dkk1b, emx2, hdac3, dkk2, kremen1
medial fin development (GO:0033338): myhz2, gja1b, dlx5a, dlx6a, hapln1a, spon1b
megakaryocyte development (GO:0035855): mir223, gata1a, znf148, gfi1b, gfi1aa
meiotic cell cycle (GO:0051321): folr, npr2, ccnd1, hsp90aa1.2, gper1, ezh2, mos
meiotic spindle organization (GO:0000212): stil, efnb2a, tp53, pard3ab, sass6, aurka, cfap53, epha4a
melanocyte apoptotic process (GO:1902362): mitfa, foxd3, fgf3, tp53, pomca, ltk, gas7a
melanocyte migration (GO:0097324): akt1, 192346, foxd3, fgf3, pomca, bace1, bace2, vps11
melatonin metabolic process (GO:0030186): npvf, mt, park7, prkn, mul2, kcnk10a, valopa
membrane fusion (GO:0061025): wnt8a, mymk, otol1a, wnt3, cc2d2a, rab8a, wnt3a
membrane lipid metabolic process (GO:0006643): gadd45aa, edem1, olfm1a, olfm1b, ddit3
membrane protein intracellular domain proteolysis (GO:0031293): ptk7b, sppl2b, mmp14a, sppl3, mmp14b, ndufaf7
mesoderm morphogenesis (GO:0048332): gdf3, en1a, tdgf1, qkia, fli1, lef1, tpm3, ndr1
methionine biosynthetic process (GO:0009086): prps1a, p2rx4a, tp53, gabrb2a, selenoh, cnr1, msrb3, cnr2
methionine metabolic process (GO:0006555): prps1a, p2rx4a, tp53, gabrb2a, selenoh, cnr1, msrb3, cnr2
miRNA catabolic process (GO:0010587): mir27b, mir126a, dre-mir-183, fgf4, nanog
miRNA metabolic process (GO:0010586): mir27b, mir126a, dre-mir-183, fgf4, nanog
microglia development (GO:0014005): sema4d, foxq1a, foxq1b, casp8, grna
microglia differentiation (GO:0014004): il4, stat6, irf8, xpr1b, casp8, slc7a7, grna
microglial cell activation (GO:0001774): mir155, il4, foxq1a, stat6, foxq1b, gba1, casp8
microtubule anchoring (GO:0034453): mid1ip1l, dync1h1, macf1a, grip2a, rab6a
microtubule cytoskeleton organization (GO:0000226): septin7b, racgap1, pard3ab, sass6, rab11a, map1b
microtubule organizing center organization (GO:0031023): tp53, pard3ab, sass6, aurka, cfap53
midbrain-hindbrain boundary development (GO:0030917): gbx1, 192346, brd2a, myo1b, rnf152, gbx2
mismatch repair (GO:0006298): msh6, msh2, mlh1
mitotic cell cycle checkpoint (GO:0007093): dmbx1a, 192346, kif11, tp53, ttk, aurka, vsx2
mitotic recombination (GO:0006312): fli1, notch1a, ewsr1a, her8a, rbpja
mitotic sister chromatid cohesion (GO:0007064): rad21a, runx1, runx3, esco2
mitotic spindle organization (GO:0007052): stil, efnb2a, tp53, pard3ab, sass6, aurka, cfap53, epha4a
monocarboxylic acid transport (GO:0015718): slc16a2, slc16a3b, slc16a1b, slc5a12, slc16a8, 562644, slc16a7
morphogenesis of a polarized epithelium (GO:0001738): tbx2b, cdh2, clint1a, ezra, pard3ab, pllp, arhgef11, hand2
morphogenesis of an epithelial sheet (GO:0002011): mtx2, tbx16, tbxta, prickle1a, yap1, wwtr1, eomesa, hnf1ba
motor neuron migration (GO:0097475): foxc1a, LOC101883726, vangl2, pard3ab, ca8, dll4, rest

Collection: GO Biological Process GeneRIF
